Organism: Canis lupus familiaris
Source: Gene Ontology annotations
Aspect: cellular component
Evidence codes: IBA biological aspect of ancestor; IEA electronic annotation

Genes annotated directly (2):
- CFAP52 (cilia and flagella associated protein 52): is active in, IEA
- LRRC46 (leucine rich repeat containing 46): is active in, IEA

Genes annotated directly: located in, IEA (36):
AKAP3 AKAP4 CATSPER3 CATSPERE CCR6 CETN1 CFAP251 CFAP65 DNAH17 DNAH7 DNAH8 DNAJB13 ENKUR FSIP2 GABARAP GK2 IFT172 IFT27 IFT81 IL4I1 MROH2B NHERF1 ODAD1 PACRG RAP1A
RHO SAXO1 SPAG6 SPATA7 SPMIP6 TBC1D21 TEKT3 TOMM20 UNC119B VPS13A WDR19

Genes annotated directly: is active in, IBA | located in, IEA (7):
- TACR2 (tachykinin receptor 2)
- TACR1 (tachykinin receptor 1)
- CD52 (CD52 molecule)
- CFAP69 (cilia and flagella associated protein 69)
- TACR3 (tachykinin receptor 3)
- SPEF2
- SPATA19 (spermatogenesis associated 19)

Further genes annotated to more specific terms (1):
- LOC476445 (interferon-inducible GTPase 5-like)

GO term: sperm midpiece
The highly organized segment of the sperm flagellum which begins at the connecting piece and is characterized by the presence of 9 outer dense fibers (ODFs) that lie outside each of the 9 outer axonemal microtubule doublets and by a sheath of mitochondria that encloses the ODFs and the axoneme; the midpiece terminates about one-fourth of the way down the sperm flagellum at the annulus, which marks the beginning of the principal piece.
Identifier: GO:0097225
Parent terms: is a cellular anatomical structure; part of sperm flagellum
Child terms with annotated genes: sperm mitochondrial sheath (2)
